2,7-Bis[3-(ethylamino)propionamido]anthraquinone
Homo sapiens, DSigDB

Evidence: ChEMBL activity

Targets (1):
- TERT (telomerase reverse transcriptase)
